Disease: orofacial cleft
Species: Drosophila melanogaster
Database: Alliance of Genome Resources disease annotations
Description: A physical disorder that is characterized by cleft lip and/or cleft palate that result in feeding, speech and hearing problems caused by failures during development.
Identifier: DOID:0050567
Synonyms: CLEFT LIP/PALATE; cleft lip or cleft palate; nonsyndromic cleft lip/palate; nonsyndromic orofacial cleft; OFC; orofacial clefting
Parent terms: is a physical disorder; is a syndrome; is a Jaw Abnormalities; is a Mouth Abnormalities; is a lip disease
Child terms with annotated genes: orofacial cleft 5 (1); orofacial cleft 7 (1); orofacial cleft 8 (1); orofacial cleft 11 (1); orofacial cleft 15 (1); oblique facial clefting 1 (1); cleft palate (37); cleft lip (21)
Evidence codes: IEA electronic annotation

Associated genes (12):
- spdi (split discs): implicated via orthology, IEA based on specc1lb (Dre)
- GstT4 (Glutathione S transferase T4): implicated via orthology, IEA based on GSTT1 (Hsa)
- hth (homothorax): implicated via orthology, IEA based on MEIS2 (Hsa)
- CG8483 (uncharacterized protein): implicated via orthology, IEA based on crispld2 (Dre)
- GstT2 (Glutathione S transferase T2): implicated via orthology, IEA based on GSTT1 (Hsa)
- GstT3 (Glutathione S transferase T3): implicated via orthology, IEA based on GSTT1 (Hsa)
- zip (zipper): implicated via orthology, IEA based on MYH9 (Hsa)
- GstT1 (Glutathione S transferase T1): implicated via orthology, IEA based on GSTT1 (Hsa)
- Axn (Axin): implicated via orthology, IEA based on AXIN2 (Hsa)
- AcCoAS (Acetyl Coenzyme A synthase): implicated via orthology, IEA based on ACSS2 (Hsa)
- TfAP-2 (Transcription factor AP-2): implicated via orthology, IEA based on Tfap2a (Mmu)
- Dr (Drop): implicated via orthology, IEA based on Msx1 (Mmu)

Further genes annotated to more specific terms (45):
Art1, betaTub56D, btl, Cdc42, CG12104, CG14694, CG17036, CG18190, CG32371, CG6574, CG7560, CG9109, cher, cpb, Dll, dpp, dve, Eb1, Fas3, Fili, grh, hbn, htl, IKKbeta, lectin-22C,
ltl, Nedd4, ocm, p120ctn, p53, pb, Piezo, Pph13, pug, Pzl, Ror, rt, sax, Sdc, so, Stacl, Su(var)3-3, Trim9, Ufd1, yki
